Structure: H0R
Species: Caenorhabditis elegans
Database: WormBase anatomy annotations
Description: Seam hypodermal cell
Identifier: WBbt:0004777
Parent terms: is a seam cell; is a embryonic cell

Genes expressed here (10):
- cdh-3 (Cadherin-3): WBPaper00002636
- ceh-16 (Homeobox protein engrailed-like ceh-16): WBPaper00024903
- egl-18 (Putative transcription factor egl-18): WBPaper00042342
- hbl-1 (C2H2-type domain-containing protein;Hunchback-like protein): WBPaper00003392; WBPaper00005909
- lin-22 (Helix-loop-helix protein lin-22): WBPaper00053295
- lon-3 (Cuticle collagen lon-3): WBPaper00005272
- nhr-168 (Nuclear Hormone Receptor family): WBPaper00005281
- peb-1 (FLYWCH-type zinc finger-containing protein peb-1): WBPaper00024643
- rnt-1 (Runt-related transcription factor rnt-1): WBPaper00026868
- W06H8.6 (BHLH domain-containing protein): uncertain, WBPaper00029109

Genes expressed here: WBPaper00040986 (5):
ceh-43, myrf-2, nhr-49, rbm-26, unc-130
